Transcription factor: unc-30 (Homeobox domain-containing protein;Homeobox protein unc-30)
Species: Caenorhabditis elegans
Database: TFLink, small-scale evidence

Targets (2):
- unc-25 (Glutamate decarboxylase;Glutamate decarboxylase 1): chromatin immunoprecipitation assay, inferred by curator [GTRD, ORegAnno]; PMID 10414952, 26578589, 27924024
- unc-47 (Vesicular GABA transporter): chromatin immunoprecipitation assay, inferred by curator [GTRD, ORegAnno]; PMID 10414952, 26578589, 27924024
